Microtus richardsoni: curated Gene Ontology annotations
Source: UniProt-GOA
Evidence codes: ISS sequence or structural similarity

mitochondrial inner membrane (cellular component, GO:0005743)
- MT-CYB (Cytochrome b): located in, ISS
